microRNA set: positive regulation of peptidyl-serine phosphorylation of STAT protein (GO:0033141)
Species: Mus musculus
Database: miEAA, GO Annotations indirect mature

microRNAs (37):
mmu-miR-410-3p, mmu-miR-27a-3p, mmu-let-7b-5p, mmu-miR-876-5p, mmu-miR-3065-5p, mmu-miR-709, mmu-miR-3082-5p, mmu-miR-26a-5p, mmu-miR-466l-3p, mmu-miR-706, mmu-miR-10a-5p, mmu-miR-223-3p, mmu-miR-146a-5p, mmu-miR-298-5p, mmu-miR-27b-3p, mmu-miR-125a-5p, mmu-miR-19b-3p, mmu-miR-1946a, mmu-miR-378a-3p, mmu-miR-875-3p, mmu-miR-10b-5p, mmu-miR-339-5p, mmu-miR-344d-3p, mmu-miR-362-3p, mmu-miR-665-3p,
mmu-miR-128-3p, mmu-miR-1199-5p, mmu-miR-329-3p, mmu-miR-466q, mmu-miR-703, mmu-miR-3089-5p, mmu-miR-344e-3p, mmu-miR-425-5p, mmu-miR-546, mmu-miR-1955-5p, mmu-miR-1195, mmu-miR-804
